Organism: Rattus norvegicus
Source: miEAA, GO Annotations indirect mature

microRNAs (1):
- rno-miR-34a-3p

microRNA set: forebrain neuron differentiation (GO:0021879)
